# pontocerebellar hypoplasia type 13

Organism: Drosophila melanogaster
Source: Alliance of Genome Resources disease annotations
Evidence codes: IEA electronic annotation

A pontocerebellar hypoplasia characterized by global developmental delay, impaired intellectual development with absent speech, microcephaly, and progressive atrophy of the cerebellar vermis and brainstem that has material basis in homozygous or compound heterozygous mutation in the VPS51 gene on chromosome 11q13.1.

Associated genes (1):
- Vps51 (Vacuolar protein sorting 51): implicated via orthology, IEA based on VPS51 (Hsa)

Identifier: DOID:0112332
Synonyms: PCH13; VPS51-related condition
Parent terms: is a autosomal recessive disease; is a pontocerebellar hypoplasia
